# detection of mechanical stimulus involved in sensory perception of pain

Organism: Mus musculus
Source: Gene Ontology annotations
Aspect: biological process
Evidence codes: IDA direct assay; IEA electronic annotation; IMP mutant phenotype; ISO sequence orthology

The series of events involved in the perception of pain in which a mechanical stimulus is received and converted into a molecular signal.

Genes annotated directly (9):
- Asic3 (acid-sensing ion channel 3): acts upstream of or within, IMP PMID:11754838; IMP PMID:12060708
- Fyn (Fyn proto-oncogene, Src family tyrosine kinase): acts upstream of or within, IMP PMID:16190898
- Grin2b (glutamate receptor, ionotropic, NMDA2B (epsilon 2)): acts upstream of or within, IMP PMID:16190898
- Kcna1 (potassium voltage-gated channel, shaker-related subfamily, member 1): involved in, IMP PMID:23473320
- Phf24 (PHD finger protein 24): acts upstream of or within, IMP PMID:25242222
- Scn11a (sodium channel, voltage-gated, type XI, alpha): involved in, IMP PMID:31534133
- Scn1a (sodium channel, voltage-gated, type I, alpha): involved in, IDA PMID:27281198
- Tmem120a (transmembrane protein 120A): involved in, IDA PMID:32084332
- Trpa1 (transient receptor potential cation channel, subfamily A, member 1): acts upstream of or within, IMP PMID:16630838

Genes annotated directly: involved in, ISO (10):
Cacnb3 Chrna5 Cxcl12 Cxcr4 Grm8 Htr7 Il18 Pawr Tlr4 Tnf

Genes annotated directly: involved in, ISO; IEA (4):
Bace1, Htr2a, Itga2, Ntrk1

Shown not to apply (3):
- Grin2a (glutamate receptor, ionotropic, NMDA2A (epsilon 1)): acts upstream of or within, IMP PMID:16190898
- Ano1 (anoctamin 1, calcium activated chloride channel): involved in, IMP PMID:22634729
- Grin2d (glutamate receptor, ionotropic, NMDA2D (epsilon 4)): acts upstream of or within, IMP PMID:16190898

Identifier: GO:0050966
Synonyms: perception of pain, detection of mechanical stimulus; perception of pain, sensory detection of mechanical stimulus; perception of pain, sensory transduction of mechanical stimulus; sensory detection of mechanical stimulus during perception of pain; sensory transduction of mechanical stimulus during perception of pain
Parent terms: is a detection of mechanical stimulus involved in sensory perception; part of sensory perception of pain
